Organism: Homo sapiens
Source: Enrichr library Rummagene signatures
Set type: gene sets mined from supplementary tables of open-access papers
Resource: https://rummagene.com/

Labelled up (276):
ABCC1, ABI3BP, ACCS, ACVRL1, ADGRL3, AFF1, AGBL5, AGFG1, AGPAT1, AKAP11, AMZ2, ANGPTL6, ANK1, ANKRD16, ANKRD6, ARHGAP17, ARHGEF6, ARIH1, ARMC9, ARMCX4, ATXN1, ATXN2L, ATXN7L1, BAHCC1, BAX,
BAZ2B, BBS4, BCAR3, BCAS3, BCL2L13, BIN1, BNC2, BRCA1, BRD8, BRSK2, CA11, CAPN1, CASZ1, CCDC85C, CDC42BPG, CDHR2, CDK1, CDK12, CEP83, CHEK2, CHRNB1, CHST15, CKAP5, CLCN3, CLN3,
CLVS2, COCH, COQ8B, CPEB1, CR2, CREB1, CSNK1A1, CTBP2, CTNND1, CUX1, DAPK1, DGKE, DHRS7B, DHX34, DIP2C, DLG5, DNAJB2, DPF1, DSCC1, DST, DTNA, DTX2, DUSP16, DYSF, EFEMP1,
EIF4G1, ELF5, EMSY, EPB41, EPB41L1, EPC1, ERC1, ERMARD, ERRFI1, EYA4, EZH1, FAM13A, FAM234B, FAT1, FGFR1, FHOD3, FLNB, FLYWCH1, FRY, FRYL, FXR1, GADL1, GPD2, GPR75, GRIK5,
GRIN1, GSE1, IFT140, IGF2BP2, IGF2BP3, IL17RE, IMMT, IPO11, IRF3, ISLR, ITGB6, ITPR2, JADE1, KCNMA1, KIF21A, KIF3A, KMT2C, KRT24, LAMB1, LIMCH1, LLGL2, LPGAT1, LPIN1, LPIN3, LPP,
LRP3, LRRC2, LTBP3, MADD, MAGI1, MAPKAP1, MARK2, MCTP2, MEA1, METTL22, METTL25, MICAL3, MLH3, MOV10, MPV17, MTCL1, MTHFSD, MX1, MX2, MYO5A, NAA35, NBEA, NCAPD3, NCAPH2, NDST2,
NEB, NEK1, NFATC1, NFIA, NFIB, NFIC, NFRKB, NFXL1, NHSL1, NIN, NKTR, NMRK1, OBSCN, OSBPL3, PCM1, PCMTD1, PDZD2, PGS1, PHACTR4, PHETA2, PHLDB1, PIGQ, PIGW, PLCB4, PLEKHG3,
PLEKHN1, PNISR, POGZ, POT1, POU2F3, PPP1R10, PPP6R1, PRMT2, PRPF3, PRRG1, PRXL2A, PSD4, PTCH1, PTPRD, PTPRK, R3HDM1, RAB19, RAB36, RAVER2, RBBP8, RBL1, RBM3, RESF1, RFX3, RGL2,
RIF1, RIPK3, RMDN3, ROCK2, RPS6KL1, RUFY2, SCAP, SEMA4A, SEMA4D, SF1, SH3PXD2A, SIPA1L3, SIRT5, SLC7A4, SMARCC2, SMG7, SMIM19, SORBS1, SORCS1, SP110, SPAG4, SPC25, SPHK2, SPIRE1, SPRTN,
SPTAN1, SRRM2, SSBP4, STARD9, STRADA, STRIP2, STX16, SUPT20H, SYNGAP1, TAF2, TANC1, TANK, TBC1D16, TCF7L2, TCP11L1, TEX22, THOC5, TMEM131, TMEM154, TMEM164, TNNT2, TNRC6C, TNS2, TNS3, TPBG,
TPMT, TPX2, TRA2A, TRAFD1, TRDN, TRPM3, TSC1, TTC27, UACA, UBA7, UBAP2L, ULK1, USP3, USP50, UTRN, WDR26, WNT3A, ZBTB20, ZBTB49, ZBTB7B, ZMYM1, ZNF263, ZNF451, ZNF605, ZNF618,
ZNF7

Set: PMC8591166-Table 3.XLSX-UP-gene Name
Study: PMC8591166
